Organism: Caenorhabditis elegans
Source: WormEnrichr library GO Molecular Function AutoRIF
Set type: genes linked to the term through PubMed papers that mention both

Genes (70):
abtm-1, alg-1, ceh-37, cosa-1, cps-6, daf-16, dcp-66, deps-1, dgk-1, dgk-3, dkf-1, dog-1, egl-1, egl-30, far-1, fcd-2, flr-1, flr-4, gen-1, ghi-1, glh-1, goa-1, gpla-1, gtf-2E2, helq-1,
hif-1, him-6, hlh-17, hsp-90, K07C5.2, lec-1, lec-11, lec-12, lec-2, lec-6, lec-8, lgc-53, lgc-56, lig-4, lin-14, mab-3, mus-81, nas-8, nkat-1, nkat-3, pde-6, pdi-2, pdi-3, pgl-1, pgp-11,
pgp-12, pot-2, prk-2, ptl-1, rad-51, rde-4, rfs-1, rme-8, rnf-1, rnf-113, rtel-1, sam-10, sod-3, spo-11, sqv-6, top-3A, trt-1, unc-15, wrn-1, xpf-1

Set: single-stranded DNA binding (GO:0003697)
